# endothelial cell migration

Organism: Drosophila melanogaster
Source: Gene Ontology annotations
Aspect: biological process
Evidence codes: IBA biological aspect of ancestor

The orderly movement of an endothelial cell into the extracellular matrix to form an endothelium.

Genes annotated directly (1):
- CG42674 (uncharacterized protein): involved in, IBA

Identifier: GO:0043542
Parent terms: is a cell migration
